# resistance to chemicals: increased (5-fluorotryptophan | triazolealanine)

Organism: Saccharomyces cerevisiae S288C
Source: Saccharomyces Genome Database phenotype annotations

Genes whose perturbation gives this phenotype (1):
- SUI2 (translation initiation factor eIF2 subunit alpha): unspecified, classical genetics, weak general control response in the absence of starvation PMID:1739968

Parent terms: is a resistance to chemicals: increased
